# global genome nucleotide-excision repair

Organism: Candida parapsilosis CDC317
Source: Gene Ontology annotations
Aspect: biological process
Evidence codes: IEA electronic annotation

The nucleotide-excision repair process in which DNA lesions are removed from nontranscribed strands and from transcriptionally silent regions over the entire genome.

Genes annotated directly (1):
- CPAR2_200750 (uncharacterized protein): acts upstream of or within, IEA

Identifier: GO:0070911
Synonyms: GG-NER; GGR; global genome NER; global genomic nucleotide-excision repair; global genomic repair
Parent terms: is a nucleotide-excision repair
